Organism: Saccharomyces cerevisiae
Source: ChIP-Atlas target genes
Method: ChIP-seq peaks within 1 kb of the transcription start site, averaged over public experiments; at most 1,000 genes are listed

Genes ranked by mean peak score (1000):
YLR162W YLR161W YLR159W YLR156W RRT15 YKR075C ECM4 TPO2 CBF2 TDA1 HAS1 IMA4 IMA3 VID24 HXT9 SMB1 MIG3 CHZ1 RPL3 HXT2 STD1 SKS1 RMI1 APT2 MTH1
HXK1 MIG1 MIG2 YIL163C SUC2 ERD2 ARI1 YNL234W AQR1 SSA2 POM33 YPT32 GID8 GAT2 YHR210C IFH1 MRS3 THO1 GPP2 AHP1 PFK27 MED7 HRT1 YGL007C-A PMA1
STP4 SIT4 PPX1 YLR108C CDC19 YGR050C SCM4 IMA2 HXT11 IMA5 HXT8 YLL053C AQY2 RHO5 YOR268C PAC1 HRK1 HXK2 HXT3 RPS3 YFL068W YER190C-B COS111 FMP48 YNL042W-B
BOP3 YAL064W GLN1 HXT4 PSK2 LDS2 UBP11 BAS1 CMC4 YHR218W YHL049C YER189W YBL111C ICY1 HXT7 HXT6 RCK1 TYE7 FZF1 HXT1 YPR202W YFL064C HAP4 NDE1 DAK2
YML133C YRF1-8 YRF1-7 YRF1-6 YRF1-5 YRF1-3 YRF1-2 YRF1-1 YAP6 SWM1 RSB1 PMP2 GTT3 TMC1 ETT1 PCK1 YPS3 KTI12 MAL32 MAL12 TRM13 MDH2 YGL006W-A YLL066C MAL11
TIP1 TPO3 TDA6 ISF1 YKL063C MSN4 YHR054C CUP1-2 CUP1-1 YER158C BUR6 YLR464W YEL076C-A CIN5 RPI1 RHO3 GPD1 QDR3 MLS1 DCP2 SOK2 RPN4 ASK10 YDL022C-A TPO4
MOD5 DIA3 SPO20 YNR014W PHO91 YBR298C-A MAL31 TPO1 YDR524C-B SNA2 RBA50 AGE1 IML2 PDR15 MRP20 YGR161W-C RTS3 GAC1 YPC1 YBR182C-A SMP1 YNR071C HXT17 CIT2 YDR222W
SMM1 YBR053C HOR7 WSC4 OCA5 GTO3 YAP1802 MPC3 UBC8 UBC12 UBC11 SYC1 UBC4 MIT1 YRO2 CIR2 MGA1 PHM8 ARB1 YOL155W-A SOL4 CAF120 PHD1 VHR1 RGI2
SKN7 YEF3 MAL13 IMA1 GIC2 YKR041W DIG1 CAM1 UFO1 RPM2 YMR001C-A MIX17 CDC5 PRE5 PAF1 TPC1 TGL3 YBL029W YBL029C-A BSC1 YPR063C ROX1 SNQ2 PET9 AAC1
PRE7 FUI1 RGS2 RER2 NTH2 HXT5 UTH1 ADR1 YPR148C NCE102 YGR035W-A YGR035C CAX4 YJL218W REE1 RCF2 YJL213W AHA1 SED1 YPR203W YFL065C RIM8 ALD6 YLL066W-B YBL044W
ECM13 COR1 GRE2 HEM12 BAP3 PEX2 OPT1 RAD16 CYC8 RSF2 AAG1 AQY1 SRP40 PTR2 YLR159C-A YLR157C-C YLR156C-A YLR154C-H CCW12 HOG1 TIM9 FET4 ARE2 MTR2 FAT3
MDJ1 HSP12 YLL067C YOR394C-A IDI1 HOS3 ACO2 ACO1 ISU1 GIP3 MRPL15 YKL096C-B CWP2 STL1 PYC1 YLR154C-G SUT1 RAD54 YGP1 LAF1 CYC3 CLN3 IZH3 SNF11 IPT1
DDR2 SPG4 ILV2 FKS1 SOM1 PRB1 PCM1 SWI1 IRC15 PTK1 MNN4 ECM22 SUN4 ADH1 DSE4 BAG7 ZRG8 YER034W EDC2 SDS23 OLE1 RPH1 CCA1 SMT3 GNP1
TOS3 YOR342C SPO24 GIS3 SDH7 PHM7 YIR020C YPT7 YER138W-A GTA1 IES6 GLY1 TMA10 NMA1 YMR272W-B SCS7 FUR4 PYK2 PUT4 TIF34 YPR015C CEM1 SUR2 MHR1 YAH1
USV1 MEP3 LOA1 YOL103W-A YHR007C-A ERG11 TIP20 RRT6 YGR038C-A YDR246W-A VHS1 TRS23 CMR3 MPF1 SRL1 ENV9 YPR158W-A YOR142W-A YMR051C YML045W-A YGR161C-C YER159C-A YDR316W-A YDR098C-A YBR012W-A
CIN1 YLR256W-A SOD2 TPI1 TBS1 APD1 YDR261C-C YPL257W-A YLR157C-A YER137C-A YDR365W-A RPL37A DSF1 SFL1 RUP1 YOR032W-A HMS1 BUD31 YJL107C YHR213W YHR212W-A IME2 SFC1 RPL43B PUT7
YLR278C GDB1 DPM1 YER160C PRR2 NOP6 STE23 ECM19 CCW14 SFK1 ASK1 DXO1 CTS2 YNL190W HCM1 NAT4 MOT3 SOR2 SOR1 YML040W YLR227W-A YJR026W SUT2 YJR115W RSM7
PDR5 PAU3 YPR158C-C YCR024C-B PMP1 UBC9 UBC5 TGL2 ECM30 DIF1 CAR2 HMS2 POG1 GCN4 CUP9 OSH7 YML054C-A AAC3 BAT2 BTN2 SPO73 ACA1 SPI1 PEA2 ECM3
ARG3 VIK1 ENB1 TAR1 YEH1 PUF3 PDR12 TIP41 ERV2 YJR028W RSM10 ENA1 CIS3 PAU15 CIT1 ZEO1 YPR137C-A YAR010C PST1 CDC34 YAP1 ERG6 HRI1 YIR018C-A ISD11
YGR027W-A HXT13 YNL054W-A UBC1 SDH4 PEX4 EXG1 SET4 YPL068C RGL1 SHR5 MDY2 PDR16 YOR302W CPA1 RRN5 PUT1 FBP1 IDH1 YHR214W YHR213W-B YHR213W-A YAR066W YAR064W RPL26A
NPR2 CAN1 YPR137C-B NCE103 YHR214C-C YHR214C-B MAL33 URA2 TPA1 PDC1 ELA1 SNF6 PUS2 MRH4 YMR050C GDH1 YJR027W SLS1 YGR067C YPL257W-B YLR157C-B YER138C TAM41 RME1 KNS1
COX19 REG2 RFS1 YJL077W-B YJL077W-A PRY3 NET1 ICS3 MRX19 LYS20 YHM2 CUS1 KCC4 AGP1 ERO1 MRI1 SUL2 GEP5 DIP5 NCA3 ASF1 TAX4 ALY2 HST2 NNK1
BDH2 YDR034C-D YDR034C-C TIM23 YNL054W-B YPT1 ACT1 YDR261C-D TAT2 DIS3 PIL1 YDL124W HNT1 MNN1 DIM1 YOR192C-B YOR142W-B CSR2 APL4 TDA9 ATP18 YDL086W LUC7 GIS1 LAC1
CAP1 RPS26B COM2 RPB7 MCM1 ARG80 SPT8 ERG3 YAP1801 SOL3 MPC2 TEC1 ERG5 ADY2 YPR158W-B TMA46 YOL107W YGR038C-B INO4 SVL3 PHO85 UTR5 MTC7 HYP2 ANP1
YHR022C-A YHR022C MYO1 YDR365W-B YOL103W-B YML039W GAT1 FRS2 PCL2 YAT1 YGR161C-D PRE3 AVT1 YML045W YDR316W-B ZWF1 NRG1 YDR098C-B RPS27A YMR247W-A RKR1 YHR033W MYO4 FRT2 YOR192C-C
RPL15B YEL075C MDG1 APC1 DOT6 YER137C YNL277W-A MET2 DLD3 EFB1 HOF1 EIS1 HIT1 ICS2 RIM4 MDM34 KIP3 DCD1 GGA1 CNL1 SFP1 DUS3 UBI4 RUB1 ENT4
ECM11 YBR012W-B XBP1 SGA1 GSY1 YJL028W YJL027C VPS53 MET17 SSA1 IMD2 AMN1 YBR085C-A YOR316C-A FAA1 COT1 HXT16 HXT15 YPR158C-D YLR152C YPD1 PHO13 EAF1 BCP1 RGM1
SFG1 VHR2 HSP30 GIP2 RHB1 TRZ1 MTD1 RTA1 RPS0A YOR1 PXR1 YIH1 TAH1 PHO89 RNR2 YAR009C TLD1 CRH1 YMR1 CPS1 CPA2 YLR227W-B YOL014W TFA1 MAE1
ATP1 MRS6 TOS8 PAU9 YHL026C SKG6 PEX28 SHE10 SAP4 NAG1 GSC2 YJR029W YGR027W-B REC8 HAA1 MATALPHA2 HMRA2 HMRA1 HMLALPHA2 YFL051C SEF1 PRX1 ERG26 PDR1 ERG4
BMH1 NDL1 HAP1 HSL1 APE1 YPR196W SDH9 SUR1 LCL1 GSY2 CCS1 YEL076C MSN2 MCH5 OAC1 CWP1 YIL060W SNP1 IMO32 WTM1 HHF1 FLR1 KEX1 ARO8 MAM3
GPD2 CRP1 CUP2 SRP101 ECM15 KIP1 LGE1 FLO9 YMR206W PFK2 PAU6 PAU18 TIM10 PCL1 MYO2 FRT1 FLO1 YDR210W-B HSP42 LOT5 FAS1 MID2 YNL208W RIO2 TUB4
TUB3 TUB2 TUB1 ERG25 SCW10 FKS3 SAC6 FIN1 PAU16 SER3 YLR462W PRC1 LCB1 NUP192 POR1 YLR297W EPL1 ATP14 SBH2 RPL36B GPA2 JEN1 PSP1 APJ1 PKH1
IZH1 FMP45 POX1 CHC1 GIR2 CTH1 IME1 YCT1 MCM3 UGA3 GLT1 YIL055C YIL054W YET3 GPP1 BDF2 YLR035C-A ARA2 QCR6 GPA1 PLB2 MET4 LEU4 SPS4 SML1
NTE1 HUG1 CMP2 YCL001W-B YDL007C-A RPT2 BUD27 SKN1 SEC17 PIN4 CLN1 SPO12 MTC6 FLC2 ACS1 SNA3 INO1 DAS1 UBP13 OPT2 YLR225C BUR2 PAU14 PAU1 YGR161W-B
YFL002W-A YCL019W IXR1 CYB2 MRH1 SSS1 AFR1 YFR035C SCS3 PHO4 MET13 MDM31 EGD2 PDS5 ELO1 CDC6 TFC3 PLB3 NUP60 HTZ1 SUB1 EFM5 RAS1 CRC1 PEX25
CAR1 TOG1 PUG1 RPS29A YCL042W PDI1 GLK1 YLR410W-B DET1 DMO1 JHD2 ATP2 YHP1 PPN1 AVT2 GLC7 REB1 RRP40 RIB4 TKL1 SOH1 ZPR1 YGR210C YGR146C-A ECL1
FLO10 RPS11A YRF1-4 MRK1 YCL021W-A MMR1 FBA1 ATG26 YJR056C SSN8 CDC8 ATP17 MCM7 YHL015W-A RPS20 DUR3 GAL2 RIB1 HEK2 TIR3 PDR11 YCK1 SPL2 ARO9 ACC1
VOA1 GAL1 GAL10 YFL067W RRP6 GAS1 TEF2 TEF1 YML100W-A TSL1 PRM8 ERV14 CUE4 PTP3 GCR1 YGL260W PAU11 MET14 SMI1 BNS1 YFL066C NUM1 KGD2 WTM2 MCP1
YIR016W RPR2 RPL20B SOD1 NOC4 ASN2 ASN1 ADO1 CLU1 YGR109W-B YGR109W-A YNK1 MEC1 HSL7 CKS1 YHL050C YMR046C YMR045C YBL005W-B YBL005W-A YLR410W-A YCH1 PCT1 ADE3 RAD30
ARG56 YAL067W-A PAU8 TIF6 DSS4 YMR265C RSN1 PAN1 YHR219W LOH1 ENO2 ENO1 AIM17 PPM2 PMU1 PGM2 PGM1 YML018C SAC7 PSP2 YGR161W-A YFL002W-B YCL020W YNL194C YNL193W

Factor: RGT1 (Rgt1p)
